# GOBP_PYRIMIDINE_RIBONUCLEOTIDE_SALVAGE

Organism: Mus musculus
Source: MSigDB 2026.2.Mm, GO biological process

pyrimidine ribonucleotide salvage

Members (7):
Upp2 Uck2 Uckl1 Nme6 Uck1 Cda Upp1

Exact source: GO:0010138
